S100 protein binding (GO:0044548)
Rattus norvegicus, miEAA, GO Annotations indirect mature

microRNAs (2):
rno-miR-133a-3p, rno-miR-378a-3p
